5-formyltetrahydrofolate cyclo-ligase activity
Xenopus tropicalis, Gene Ontology annotations

Catalysis of the reaction: 5-formyltetrahydrofolate + ATP = 5,10-methenyltetrahydrofolate + ADP + H+ + phosphate.

Identifier: GO:0030272
Parent terms: is a cyclo-ligase activity
Aspect: molecular function
Evidence codes: IBA biological aspect of ancestor; IEA electronic annotation

Genes annotated directly (1):
- mthfs (5,10-methenyltetrahydrofolate synthetase (5-formyltetrahydrofolate cyclo-ligase)): enables, IEA; IBA
